PRDM5 (PR/SET domain 5)
Homo sapiens, TransmiR v3, ChIP-seq

Level 1: binding at a predicted promoter (7):
- hsa-mir-12118
- hsa-mir-12126
- hsa-mir-12136
- hsa-mir-1251
- hsa-mir-135a-2
- hsa-mir-4270
- hsa-mir-4488

Level 2: binding at a promoter supported by high-throughput data (1):
- hsa-mir-4485
